Organism: Homo sapiens
Source: ChEA3 tissue library, heart
Content: genes co-expressed with the factor in samples of this tissue

Co-expressed genes (300):
ACTL6B, CYP2A13, DPPA5, PNMA5, PABPC1L2B, CRYGEP, DAZL, HES3, EGR4, NANOGP2, ALPG, ECEL1P1, CAMKV, MAGEA4, PDCL2, HRH3, HMGA1P6, SLC25A3P1, HTR6, RPL7P5, KLF18, RP11-640N20.6, RPL7AP38, DNMT3B, ERAS,
FAM120A2P, DMRTB1, RP11-313E4.1, CTD-2537I9.19, RP11-547M24.1, RP11-329A14.2, RPL36AP6, ZDHHC22, FA2H, RP11-92C4.4, RPS15AP9, SOX2, PIM2, UTF1, BTF3P7, RP11-429H5.1, FAM220CP, RP11-389O22.4, RP5-1155K23.4, PCSK9, CRIPTO3, DPPA2, ASS1P6, RPSAP28, CNMD,
RP11-307I14.2, LHFPL4, NANOGP8, RP11-240B13.2, NPM1P50, CLIC1P1, RP11-829H16.2, RP11-672L10.5, UCMA, GLDC, RPL18P13, CRIPTO, CRISP2, AC114755.4, RP11-77P16.1, RP11-388B24.4, RP11-28P17.3, RP11-267D19.2, RP11-440K22.1, PRR13P4, RP11-229A12.2, COX5BP1, TUBB8P7, RP11-416L21.2, RP11-126D17.1,
POU5F1, RPSAP25, AC068137.13, RP11-804H8.5, RPL21P6, ZSCAN10, RPS4XP21, RP11-490K7.1, AC005229.5, RP11-166J22.1, USP44, RPS23P7, RP3-406A7.1, RP11-109P14.8, AC092569.2, SYT6, VSTM2B, RP11-356M20.1, HHLA1, RPL34P33, PKMP4, RP11-451J24.1, RP1-146I3.1, ECEL1, MEF2B,
EEF1A1P27, CTB-85P21.1, RPL17P51, RP6-29D12.3, CLPSL2, BTF3P9, RPS15AP25, CRYGD, RPS4XP10, AC108039.1, RP11-481K9.4, MFSD6L, AC104076.2, VN1R51P, RPL12P21, SYN3, RP11-759L5.2, RP11-204K16.1, RP11-249C24.12, RPS8P3, AC009413.2, KIF5A, RPL10L, MAD2L2, EIF4A1P6,
RPSAP23, ATP5MC2P1, MSX2P1, ALDOAP2, RP11-214N15.5, LARGE2, RP1-182O16.1, RP11-543B16.2, PDZD4, AC006445.6, KRT8P5, CARMIL3, SAR1AP1, RPL4P3, DYNLL1P3, RP4-570O12.2, RP11-553L6.3, SHC1P1, TERT, POTEKP, HTR3A, ATP5F1BP1, CTD-2061E19.1, RP11-543E8.2, ZNF296,
GUCA1A, RP11-347C18.1, CALB1, CFL1P4, LEFTY1, RPS17P2, C13orf42, FGF19, PMAIP1, CPNE9, RPS7P6, SDC4P, MEIOB, ASS1P5, EIF1P7, CTC-458A3.1, GABRQ, TECRP2, MAGEA9, MT1G, RP11-344H11.5, RP11-305L7.5, TGIF1P1, PRR35, PHC1,
TMEM125, NMU, CBLC, EEF1A1P15, RIT2, PEBP1P2, CYP2S1, RPS8P6, TUBB4BP7, CARMIL2, KCNG3, ZDHHC19, AC016577.1, RP11-538P18.1, AC017079.3, RP11-277E18.2, ACTG1P21, PKMP2, AC104131.1, KLK13, VASH2, AC006539.2, EIF4E1B, CCT5P2, FAM90A28P,
RP5-837J1.1, RP11-458F8.3, L1TD1, ATP6V1E1P1, NLRP7, RPSAP11, DCAF12L1, HTR1D, HSPD1P8, RP6-24A23.6, GNAI2P1, C2orf78, RPL36AP53, RPL10P1, RP4-580O19.2, EEF1A1P17, SCGB3A2, RP11-85G20.2, BHLHA9, AC099535.4, RP4-803A2.1, KRTCAP3, ABHD12B, RP11-147K6.2, PRKCG,
NRADDP, GDPD2, TMEM114, RP11-104D3.2, RP3-406A7.3, TUBB8, RPLP1P11, SCNN1G, RP11-497K15.1, TUBB8P9, TEX19, CKMT1A, CLN8, CFAP95, JPH4, FOXH1, FXYD7, RP11-343B5.1, FOXB1, EIF5AP4, PNPLA5, ALDOAP1, RPS4XP19, LRRK1, SHISA7,
SLC7A3, RPS3AP22, RP11-641C17.1, CTD-2538A21.1, RHOV, RPL29P24, HINT1P2, UBBP1, HTR2C, GAB4, AF131215.1, KLK8, CTC-512J14.7, RP3-486I3.4, CYCSP42, SPATA31A3, C19orf84, NR1I2, CD19, OR5H8, PLAAT5, NLRP2, C2CD4C, EPHA1, HNRNPCP10,
NUTM1, ACTBP2, FRAT2, SLC6A3, FGF4, NPM1P49, POU5F1P4, TUBB8P6, FCHO1, ACTN4P1, TDRD5, GABRA5, MAGEA12, GLS2, P2RX2, EPHX3, NKX1-2, TMEM132D, RP11-30K9.7, FTH1P5, PGAM1P2, TEX13B, TSGA10IP, VDAC1P3, NUS1P4

Transcription factor: BHLHE23 (basic helix-loop-helix family member e23)
